ZNF433 (zinc finger protein 433)
Homo sapiens, ChEA3, Enrichr query co-occurrence library

Content: the 300 genes that most often appear with the factor in gene lists submitted for enrichment analysis

Co-occurring genes (298):
EGR1, ZNF844, HOOK2, ZNF442, ZNF763, GDF15, LRIG1, FOS, ZNF441, TXNIP, PXDN, ZNF439, ZNF700, VSIG2, ARID5B, ID2, ZNF528, ARRDC3, ZNF44, GADD45B, SERPINB8, ATF3, DLEC1, DDIT4, H2AC6,
ZNF563, TP53INP1, ZNF823, H2BC21, ZNF91, ZNF429, AURKB, ZNF491, ZNF440, THBS1, BHLHE40, PIGU, CHEK2, ZNF69, NCOA3, ADM, ZNF350, CDKN1A, SGK1, SELENOP, ZNF577, ZNF329, ZNF627, BTG2, KLF4,
NEURL1, ZNF606, TSC22D3, CCN2, OSER1, PGF, ZNF256, ID3, ARRDC4, DUSP12, CHD6, MYC, ZNF493, HOOK1, CADPS2, ZNF682, ZNF43, ZNF626, FZD9, PCDHB16, ZNF461, ZNF136, SLC7A11, STC2, TM7SF2,
ZNF737, ASNS, SLFN5, METAP2, JUNB, EFNA2, CITED2, KLHL24, EPAS1, H2BC5, CREBRF, COLEC11, TUFT1, ABCA1, PIK3R3, SLC7A5, CSRNP1, DDIT3, NDRG1, H1-0, NRIP1, ZNF709, ZNF571, PPP1R15A, JUN,
B3GNT2, HHAT, CDK6, MYLIP, ZNF93, ZNF610, CHAC1, MRTFA, SLIT2, CTDSP2, ID1, IER3, ZNF253, MXD1, ZSCAN18, TNFAIP3, FADS1, GADD45G, SMIM29, ZNF506, ZNF83, COL5A1, H4C8, ARHGAP42, ZNF443,
ZNF121, CXCR4, PMAIP1, ZNF625, BMF, ZNF254, ZNF772, ZNF85, ZNF525, IFI6, PCDHGA5, ZFHX3, ZNF404, NR4A1, SGK3, PKIB, ABCB1, ZNF502, DEPP1, ZNF471, ZNF559, ZNF878, FGFR1, SIPA1L2, DEPTOR,
CYP1B1, ZNF667, PDPK1, LOXL2, SLC38A1, FST, BCL6, ZNF615, ZNF788P, CYP21A2, PRKCSH, TBX3, HERC5, MLF2, VIPR1, H1-2, ZNF583, PTP4A3, EPHA4, ACKR3, TIPARP, EFNA1, ZFP37, MSX1, ICAM1,
TENT5A, ID4, DUSP5, ZNF585B, CXCL10, CPAMD8, GADD45A, TUBB3, KLF6, KAT2B, FEM1C, ZNF701, TCEA3, GPX3, EDN1, GATD3, NEDD4L, LGALSL, ZNF300, FANCA, FAM171B, FLRT3, FOSB, EFNB2, TUBB2A,
HBEGF, CYP2J2, ATOSA, CA2, ZFP28, SASH1, SLC16A6, H2BC11, BAMBI, ZNF569, ZNF841, ZNF681, ZNF345, ISG20, ZNF799, RGS2, CCNG2, SYTL2, PKN1, BTG1, IGFBP3, SSBP2, LFNG, PMEPA1, ATP1B1,
BST2, YPEL2, CYFIP2, PDE4D, PLK2, GRAMD2B, ZNF829, ZNF540, ITM2C, CCN1, CASZ1, HSPB8, PXMP2, ENC1, GCH1, ENPP2, KLF9, ZNF331, ZNF10, ZNF347, FN1, IGFBP5, CPEB4, VCAN, TRIM36,
ANKRD1, ZNF426, ZNF568, ZNF570, SERPINE2, HECA, NBEA, ZBTB10, PPARG, RORA, DRAM1, TGFBI, IFIT3, ZNF420, IQCN, ZNF117, AHNAK, SLC40A1, TINAGL1, MTHFD2, IFITM1, JUP, PCDH9, SRCAP, DHRS2,
CELSR1, TMPRSS2, ZFP36L2, ZNF585A, ZNF141, RASD1, NABP1, PRNP, GATA2, IRS2, EFEMP1, CKB, EGR3, MAFF, ZNF558, ZNF573, HERC6, CIRBP, IFIH1, DNAJB4, ASAP3, TESK2, DDOST
